Set: Stem Cell Skin Human
Species: Homo sapiens
Database: Enrichr library CellMarker 2024
Set type: marker genes of a cell type
Resource: http://bio-bigdata.hrbmu.edu.cn/CellMarker/

Genes (22):
CD34, CD44, EZH2, FOS, GLI1, ITGA6, ITGB1, KRT15, LGR5, LGR6, LHX2, LRIG1, NFATC1, PHLDA1, PLET1, POU5F1, PRDM1, RPE65, SLAMF6, SOX2, TCF7, THY1
